Organism: Homo sapiens
Source: Harmonizome dataset HMDB Metabolites of Enzymes
Set type: metabolite
Association: protein-metabolite associations by manual literature curation
Measurement: association by literature curation

Genes (77):
PLA2G12A, CHPT1, PLA2G10, LYPLA1, LPCAT2, PLSCR3, PEMT, CEPT1, PLA2G1B, SCGB1A1, PLA2G2D, PLA2G4B, PLA2G15, LCAT, PITPNM1, PLA2G3, ATP8B2, PITPNB, ABCB4, PLSCR2, ATP10A, ATP10B, PLA2G2A, ATP11A, PTDSS1,
ATP8A1, PLSCR1, PITPNA, ATP8B3, PNPLA6, LPCAT1, PLA2G4E, PITPNM3, PLA2G2F, LPCAT3, PLD6, PLD3, ATP9A, PLA2G4F, ATP11B, ATP11C, PLD1, ARFGAP1, PLSCR4, PCTP, PLA2G5, PLB1, PLCD3, BDH1, PCYT1A,
CHKA, PLA2G2C, PLD4, PEBP1, PLA2G6, PLA2G4A, PLA2G12B, PLTP, ATP8B4, LRAT, PLD2, CLC, SGMS2, ATP8B1, ATP8A2, PLSCR5, MOGAT2, PLA2G4C, PLA2G2E, PEBP4, SGMS1, APOA5, PCYT1B, ATP10D, PLA2G4D,
PITPNM2, LYPLA2

Gene list: PC(20:3(5Z,8Z,11Z)/24:1(15Z))
Link: http://www.hmdb.ca/metabolites/HMDB08389
